# glycosylphosphatidylinositol anchor biosynthetic pathway

Organism: Homo sapiens
Source: Rat Genome Database Pathway Ontology annotations
Evidence codes: IEA electronic annotation

Those metabolic reactions involved in the synthesis of glycosylphosphatidylinositol (GPI) anchors. The GPI anchor allows for the attachment of cell surface proteins to the cell membrane.

Genes annotated directly: IEA from KEGG (25):
GPAA1 PIGB PIGF PIGQ PIGH PIGW PIGY PIGT PIGS PIGK PIGG PIGL PIGC PIGZ PGAP1 PIGA PIGV PIGX PIGM PIGN DPM2 PIGO PIGP PIGU GPLD1

Identifier: PW:0000161
Parent terms: is a glycan metabolic pathway
